Phenotype: increased intron retention
Species: Schizosaccharomyces pombe
Database: PomBase single-locus phenotype annotations
Description: A cellular process phenotype in which introns are retained at some, but not all introns at a higher level with increased frequency. Weak donor sequences are more affected.
Identifier: FYPO:0008113
Parent terms: is a decreased mRNA splicing, via spliceosome, intron-specific

Genes whose perturbation gives this phenotype (17):
- bmc1 (Bin3 family regulator): bmc1delta (deletion, gel electrophoresis) PMID:37403782
- ctr1 (protein ctr1): ctr1delta (deletion, transcript expression level) PMID:25989903
- gih35 (ATP-dependent RNA helicase): gih35delta (deletion, gel electrophoresis) PMID:38673778
- gpl1 (Gpl1-Gih35-Wdr83 complex RNA-binding subunit): gpl1delta (deletion, gel electrophoresis) PMID:38673778
- mtl1 (exosome RNA helicase subunit Mtl1): mtl1delta (deletion, transcript expression level) PMID:25989903; mtl1-17 (unknown, Not assayed or wild type, transcript expression level) PMID:25989903
- nrl1 (NRDE-2 family protein): nrl1delta (deletion, transcript expression level) PMID:25989903
- prp2 (U2 small nuclear RNA auxiliary factor small subunit, U2AF-59): prp2-2 (amino_acid_mutation, Not assayed or wild type, gel electrophoresis) PMID:34706246; prp2-C387Y (amino_acid_mutation, Not assayed or wild type, RNA-sequencing used in manual assertion) PMID:34706246; prp2-C387Y (amino_acid_mutation, Not assayed or wild type, gel electrophoresis) PMID:34706246
- red1 (protein Red1): red1delta (deletion, transcript expression level) PMID:25989903
- rrp6 (exosome 3'-5' exoribonuclease subunit Rrp6): rrp6delta (deletion, transcript expression level) PMID:25989903
- rtf2 (DNA replication termination factor Rtf2): rtf2delta (deletion, transcript expression level) PMID:37615341
- saf5 (protein saf5): saf5delta (deletion, gel electrophoresis) PMID:38673778
- sde2 (splicing regulator Sde2): sde2delta (deletion, gel electrophoresis) PMID:36095128
- SPOM_SPAC30D11.14C (RNA-binding protein): SPAC30D11.14cdelta (deletion, transcript expression level) PMID:25375137
- tls1 (splicing factor Tls1): tls1delta (deletion, gel electrophoresis) PMID:36095128
- tom70 (TOM complex subunit Tom70): tom70delta (deletion, Western blot assay) PMID:30228203
- wbp4 (WW domain-binding protein 4): wbp4delta (deletion, transcript expression level) PMID:25375137
- wdr83 (WD repeat-containing protein): wdr83delta (deletion, gel electrophoresis) PMID:38673778
